Gene list: WRNIP1 (part 2 of 4)
Species: Homo sapiens
Database: Harmonizome dataset ENCODE Transcription Factor Targets
Description: Werner helicase interacting protein 1. Werner's syndrome is a rare autosomal recessive disorder characterized by accelerated aging that is caused by defects in the Werner syndrome ATP-dependent helicase gene (WRN). The protein encoded by this gene interacts with the exonuclease-containing N-terminal portion of the Werner protein. This protein has a ubiquitin-binding zinc-finger domain in the N-terminus, an ATPase domain, and two leucine zipper motifs in the C-terminus. It has sequence similarity to replication factor C family proteins and is conserved from E. coli to human. This protein likely accumulates at sites of DNA damage by interacting with polyubiquinated proteins and also binds to DNA polymerase delta and increases the initiation frequency of DNA polymerase delta-mediated DNA synthesis. This protein also interacts with nucleoporins at nuclear pore complexes. Two transcript variants encoding different isoforms have been isolated for this gene. [provided by RefSeq, Jul 2012] (NCBI Entrez Gene Database, 56897)
Link: http://www.ncbi.nlm.nih.gov/gene/56897
Set type: transcription factor
Association: target gene-transcription factor associations by binding of transcription factor near transcription start site of gene
Measurement: transcription factor DNA-binding by ChIP-seq

Genes, continued:
TRAPPC2, AP4B1, SNORD26, RPL26L1, NDUFS6, RETSAT, ACTN1, TAOK2, SCAF1, IDI1, MRTO4, CHTF8, NDUFS3, DHRS3, CXCR5, DRC9, STAT3, PRPF3, NAALAD2, RBM48, WBP1L, DLST, TMEM140, SNORD54, LOC653486,
TCF7, DICER1, SMPD2, IGFBP6, DLGAP1, SNORA67, CAVIN3, ABHD17B, MED28, SERPINB8, QTRT2, TKFC, ZC2HC1A, CAMKMT, ERV3-1, SELENOI, MRPS30, ANKAR, MEIS1, RAD54L2, GPR160, PLCD3, RRP9, EXOSC1, GPM6A,
ANKZF1, EIF3J, BUB1B, TCTN2, RARS1, HOXC5, TSPAN17, WRAP73, ZFC3H1, SREK1, LEF1, FZD2, SPDL1, LMCD1, OLFM2, MINK1, MANBAL, ARHGAP24, ARIH2, EEIG2, CRLS1, UQCRH, DCAF8, AP4S1, TCP11L2,
PRDX4, SPTLC1, FAABTP, P4HA2, TBC1D12, CPNE4, CASP9, EFCAB6, NELFB, CD300LB, RNF31, PHF8, ACCS, TEX9, HNRNPAB, HLA-L, UBA7, DHX9, DYM, USP53, NCR2, SNAPC4, RPL10, IL27RA, NCK2,
DOK2, AURKA, PTCD2, MGA, POF1B, SERAC1, SPEF1, RTTN, CHCT1, MAN2C1, ATP5MF-PTCD1, ASB8, CEP76, RWDD2B, ITM2C, RABGGTB, MTHFR, ATE1, RBM47, JAKMIP1, DPY19L1, POLR2B, WIPI1, CEP85L, CLDN5,
CEP41, EDF1, TOMM70, RBBP9, CTSS, WDR83, ROBO2, UQCRFS1, TRIM3, ELMOD2, GLIPR1L2, LINC00515, RNH1, FAM43A, PRDM1, ZFAT, UGT8, TLR9, FOXD2, SUN1, LOC100507373, CCDC69, EPM2AIP1, FAM3C, EIF2B5,
APOBEC4, NDUFAF8, OSGEP, BLOC1S5-TXNDC5, ENO1-AS1, PDSS1, NMD3, DLG4, CYB5D1, RAD9B, ORAI2, RSPH4A, OR4X2, LXN, WFS1, RAB13, LOC100289561, MAGEE2, GPBP1, JUND, NOTCH2NLA, JPT1, SH2D3A, SAMD10, MANEA,
BEST4, SFT2D1, GRAMD2B, CYSLTR2, TVP23B, KHDC1, SIAH2, HIF1AN, STAT2, EFL1, PUS10, SLC20A1, TRIM23, ZBED5, FOXP1, APP, TRAPPC3, PACRGL, MAPRE2, PHOSPHO2-KLHL23, ISY1, MANSC1, HROB, HNRNPUL1, CHUK,
CA5BP1, SQSTM1, DRC10, TICAM1, RPAP3, NAA16, MIR92B, EWSR1, RIOX2, ISOC1, TRAM1, FLCN, TMEM237, EIF3B, FER, ARL15, CLK1, ZFHX2, CDADC1, MIR4521, YWHAB, SNORD22, SLC2A8, OPA3, SNORD72,
CABLES1, ATP11B, AAGAB, ACBD5, BAZ2B, GUSB, PRPF8, MIRLET7A1, CAP1, ANO10, MBNL3, MIR1827, INPP5A, HES1, TRMT61B, SP2, ITGB1BP1, TMUB2, RFXAP, RPL36, CHCHD3, LIAS, CD58, MEIS2, KMT5C,
ANO6, USP8, IP6K1, SPCS1, AP3B1, ELOVL4, MAF1, SNORD105, LRRC43, EIF5B, SNORA25, LINC01621, ADAR, PIP5K1C, CKLF-CMTM1, LOC647323, TENT5A, FRMD8, MIR33B, PPP1R3B, LCA5, IL22RA2, BHLHE40, RASSF10, RPL19,
TRAIP, MIIP, CADPS2, PPIL4, CFAP57, CSAD, POLQ, SNX20, VDAC2, DENR, METTL26, SPATC1, SMARCA5, MNMIP1, RIOK1, CHST3, OXSR1, CYFIP1, BLOC1S2, FAM168B, CLEC17A, PHLDA3, ACBD6, ID1, TOMM7,
SH3BGR, DCP1B, TJP2, YIF1B, RMDN1, BUD31, IMMT, PIGT, GALNT2, MIS12, CCNT2, FBXO42, TMEM91, DDX42, CREB3, FBXL8, CFAP58, GDF9, ECH1, H2AJ, KNL1, FOCAD, PIP4K2C, AHCYL2, EXOC8,
RAB8B, FBXW2, UBP1, RINL, PMF1-BGLAP, CFAP418, NEAT1, CALHM1, HMSD, ST3GAL5, TMEM115, BACH1, BTBD7, CDT1, SH2B3, PUS7L, ANKRD49, SFXN5, SELENOM, PRPF4, CFAP299, LRG1, CALM3, SLC9B2, SHKBP1,
KDM6A, CYB5R4, PLRG1, KIF13B, BCKDHB, CORO1A, ATG16L2, UNC5C, APOL6, ARTN, DCPS, MIR4479, OR2AK2, MRPS12, OSCAR, SLC25A42, SNRPD2, PLXDC2, TMEM234, ORC3, RNF138, CAPN14, CLCN3, TMEM39A, CRKL,
MARVELD2, TNNC1, CELSR3, PARP11, TCF3, GIMAP1-GIMAP5, ALKBH4, AP5M1, NDUFB2, TMEM192, H2BC3, WAS, UXT, NNT, SRSF8, RPS27, SLC35F2, GNA12, LOC100507053, HHIP, PVRIG, WDR37, TNNI2, LIN52, PPP2CA,
CCDC169-SOHLH2, MFNG, MGLL, MIR3912, MIR4442, ALMS1, SLC50A1, RTKN, TMEM154, RPUSD2, MAST2, RBL1, SCYL2, RIDA, GALE, WASF3, GCDH, GHITM, WDR13, ANKRD26, BDNF-AS, POU6F1, TIGD6, PI4K2B, GPR18,
LARS2, ATP6V1A, CALCRL, SFR1, APAF1, GINS3, NAPA, PKNOX1, RPTOR, TSFM, TIAM1, ATPSCKMT, TEP1, CARF, CYB561D2, LOC100507156, RPL24, LOC100294362, SLFN12L, NPC2, LIPA, TTC33, RNF115, MIR496, COQ5,
HACE1, POLDIP3, NAPRT, ME1, GAPT, CTBP1, DYNC1LI2, RILP, PELP1, RTP4, OLMALINC, RTN4, MTCH2, LTV1, HNRNPA1P10, FSAF1, TTI2, TRMT1, GPN3, SSH2, MIR3128, CILK1, NSUN6, CDCA7, FLII,
PDIA3, SCD5, C2CD4D, PPP1R14B, DFFA, GOT2, C2orf76, SPAG5-AS1, ANAPC16, UBE2E3, GTPBP1, SLC25A24, POM121C, PFN1, RPL18A, LGALS3, NDEL1, B9D2, OXTR, TAF3, RPL30, NFIC, KPTN, KIF21A, PSMC2,
UTP14A, ITPRIPL2, DDX23, RIN1, NDUFA5, THRAP3, TXNL4B, FRYL, PRPF40A, TEFM, IFI16, PLEKHA1, RECQL, STK38L, BCLAF1, TMEM126A, BBS12, SAMD12, SNORD74, PBLD, FRAT2, NUDCD2, CFAP251, SNORA31, CYB561A3,
NR2C2, SLC43A2, PRXL2C, MTHFD1L, SUSD3, EIPR1, AMN1, TBC1D22B, BAZ1A, OIP5, CARMIL2, CARS2, MSL2, KDM4C, ZDHHC5, CD244, SSBP2, CFAP36, SART3, NUDT4, DNAI7, PDE12, TIGD1, TSPAN33, MIR3188,
TRIM5, NSRP1, ATRX, PLGRKT, CYP7B1, PCDHGB4, NFATC3, H4C6, FAM120A, PAFAH1B3, ERCC6L2, TRIAP1, SEMA4A, TYW1, ITGB2, RGP1, KDELR2, HMGN5, LMBR1, PEX39, CCNK, H2BC21, MIMS1, MPND, DNAJC3,
FRG1BP, TP53INP2, KRIT1, METTL8, RRBP1, KCTD10, MLF1, NDUFC1, UNK, TMEM67, SLC25A46, BABAM1, MIA-RAB4B, SPTSSB, SNORD37, TAOK1, LRRC42, ODR4, IQGAP3, RAD50, YIPF5, MAN1B1, TRMT6, GLUD1, MMACHC,
RHOQ, EPSTI1, UBE2Z, KYNU, DCK, CANX, WDR45B, COPS6, DRC2, DTWD2, MORN4, GHRL, THAP4, TMEM147, WDR90, RASAL3, CDR2L, ROMO1, BRI3, RSPH1, BDNF, NF2, SUSD6, PUDP, WDR48,
GTF3C2, C1orf35, FEZ2, KIF18B, B4GALNT1, ATXN7L3B, ITPKC, MTR, BUD23, TIPARP, RPN1, CPT2, ABI1, DHPS, SELENOW, SERTAD3, SOX9, ANTXR2, BBS10, MIR4633, FTCDNL1, RGS9BP, RPL32, SEC22B, LOC100130987,
CXXC1, UBAP1, RPP40, SEMA3A, SH3BGRL, AGO1, MAD1L1, CBFA2T2, POLD2, FTH1, SATL1, JRKL, RPA3, JAML, RTEL1-TNFRSF6B, MMD, PRR18, ABI2, CSGALNACT2, TCOF1, PACSIN2, MMGT1, SLC22A4, NIPSNAP3A, PAK1,
TIMM8B, UBE2V2, DCAKD, GRIN2A, PSME4, LMLN, ATAD2, MIR1915HG, TECPR2, FCRLA, DNAJC16, LRBA, COX10, ARHGAP5, CASC3, MACROD1, RFK, GLG1, MAPKAPK5-AS1, BBC3, CHAC1, CRAT, TPD52, DXO, ARID5B,
C5orf22, DBP, IFIT2, IPO13, CLCN2, H3C7, PLCG2, EXT1, ERMN, YBX3, SLC22A11, KLF5, CENPW, RPL14, MC3R, GUCY1B1, RRM1, SSBP4, ATG5, RPS2, FGF2, SGPL1, DBF4B, PHC3, ISG20L2,
IL7, MRPS5, ASAP2, C11ORF48, CHP1, UBE2E1, NUP35, SHF, ERN1, ST8SIA4, LOC728743, TNS2, CYBRD1, LOC150776, C1orf162, SOS1, NOP14, TUT4, GMPPA, ORMDL2, RNU6ATAC, BCAT1, SLC17A9, PLK3, UBE2V1,
IGFBP7, UBXN4, NUFIP2, DCLRE1A, MRPL21, RAB2B, MIR4645, FPGT-TNNI3K, TSACC, GCNT1, CDKN2AIP, CEP164, MIDN, KCMF1, SRM, HIBCH, PRKCI, SYMPK, TTF1, TM2D1, RNU12, INPP5E, OSBPL8, NFRKB, MDP1,
SSBP3, MPHOSPH8, INO80C, MBD5, SON, DDX27, TUBA4A, PAH, H2AC16, TBC1D2, CHD8, COPB2, P4HA1, ABCC5, PFKFB3, MORN2, ITPK1-AS1, NEDD8, STRN4, GLYR1, TALDO1, TRAF3IP3, ANLN, SLC14A2, CDC27,
NDUFV1, MIRLET7I, TMEM50B, RPL38, IGFBP3, PPP2R5E, CEMP1, SIK1, LOC100506083, TPST1, DBF4, ATM, NMRK1, SNX14, POLR3B, CCDC86, C1orf21, FKBP7, MRE11, TSLIG3A, NADSYN1, ACOXL, SLC9A8, TMED2, STX12,
METTL2B, PPY, TMX2-CTNND1, PARP8, NINJ1, TAF1A, DSTN, SLC25A28, SNORA38, RNF149, PDE4A, ESRRA, TJAP1, C18ORF21, RAB3GAP1, GTF3C4, CCNH, CD38, KIRREL1, DNMT3A, ZFHX4, ANG, DERL1, GORASP2, RAB27A,
TMEM53, WDR70, FSCN1, CHD9, PTK2, PRRG2, VBP1, SAMD3, RGS14, G6PD, PI4KB, ASTE1, MLXIP, CCDC71, MTCH1, ATP6V1D, CD53, SLC39A8, SGCE, KLHL6, XRCC6, DNAJB5, SMIM13, BPGM, PCDHGB7,
LUC7L3, DCDC1, CLEC2D, COPS2, RNU11, CABIN1, MANF, C2CD5, RNF14, PIGO, MIR4482, ZNF22-AS1, MTA3, NSMCE3, C19orf25, WAC, CCDC126, PAPLN, RUVBL2, ALPL, SNX18, TNK2, ANO5, CNIH4, NPRL3,
HNRNPK, RGCC, GPAT4, GABPB1-IT1, CD101, MIR933, LIG1, ILK, ERP29, SOCS1, B3GNT7, ADI1, MED10, PTGES3, MRPL10, POP1, MORC3, KLRD1, LINS1, TRAF3, LZTR1, LINC01554, CFAP20DC, PDP1, FGD6,
MAP1LC3B, FAM170B, MICOS10-NBL1, HBP1, LOC100507600, FAM78A, TRIM44, SYNRG, SMNDC1, LIMA1, COX6A1, GBP3, PCSK7, TAMM41, HEATR5A, DMTF1, FSIP1, CCDC146, RBM15B, PANK1, PCF11, PIGG, FCRL5, LOC100134368, PRRC2C,
EIF4A1, CDH24, DTYMK, CCDC117, IDH1, CNTFR, MYL6B, TUBA1A, ENDOD1, RELCH, PRR14L, MIR4462, COX8A, ERF, NOM1, PPA1, OGG1, SNORD97, DIPK1A, CFAP52, TOX4, ICMT, ASTL, POU2F3, CD70,
STIP1, CHMP3, MRPS7, MRS2, HOXB4, ATF5, PMEL, MIR26A1, ADAT3, SESN1, DOP1A, EEF1DP3, HSPA5, RPS14, MIR3652, MSH3, ENO3, LRCH1, LRIG1, BLOC1S1, SAAL1, RAB38, RTN4IP1, G6PC3, WDTC1,
ATP5F1C, AP4E1, NF1, RNF26, LINC00471, PSMD4, EIF5A, NHLRC1, BSDC1, TGOLN2, GRSF1, SLC2A1, KSR1, CEP290, MCOLN2, PBK, MIR4323, DIABLO, HMCES, URGCP, PDXDC2P-NPIPB14P, MKRN2, CFTR, HPS1, LRRC40,
THAP8, MRPS27, SNORA51, SETD1A, MOSPD3, SERPINH1, E4F1, INTS6L, H2AC14, DBNL, TROAP, NIT2, STEAP1, MYH7B, HSPD1, MYLIP, TMTC4, SMC3, DAB1, MIR3908, ATP6V0C, ZCCHC3, CALU, NFS1, TRAFD1,
MAP2K6, ZAR1L, BAG1, UVSSA, CENPH, CRIM1, FAN1, VWA8, RSRC2, ZCCHC24, TNFRSF8, TOP2B, DNAJA1, CD79A, TRIM32, HK2, CDC14A, DENND1C, LOC731424, DNAL1, PARP4, TATDN3, PRMT5, HAT1, YWHAZ,
RMDN3, COQ8A, MICAL3, INTS8, ABCA3, GINS4, RNF122, CANT1, SLC19A1, FPGS, C9orf43, KIAA0319L, LINC00244, LOC401463, GCFC2, STAMBPL1, TRIM61, WASF2, SIL1, NFAT5, FAH, BLCAP, TMPRSS9, MEPCE, PADI2,
H1-10-AS1, NLE1, P2RX7, ACTR1A, FANCF, DYNC2I1, MRPS21, OSER1, GMFG, SMYD4, LRTOMT, VPS33B, PDE7A, MTX3, RBM5, GIMAP7, MYL12B, MATR3, RUNX3, TAF11, ALOX5AP, VSNL1, SNORD35B, DEDD, MTMR8,
SNORA17A, CA14, CC2D2B, CCDC93, RBM11, GLMN, DUSP19, INPPL1, SCAMP4, STX3, POLA2, CWC22, SNORD49A, MIR759, PSAP, RNF224, VRK1, CCDC138, BCL2L12, SNORD32A, GZF1, DNAJB14, EMC6, CCNI, SAMD4B,
PICK1, NCKAP1L, CDK8, VAC14, MAVS, YJU2, RAB23, MTMR9, CCT8, NKTR, KL, LINC02909, C17orf75, C1orf122, PHETA1, GPD1L, SNRNP35, PSRC1, ACAA1, OR2G6, PGM1, COX7A2L, LEKR1, RXYLT1, VAV1,
RBX1, UTP23, THOC7, LOC389247, TNKS, CCDC12, LOC374443, GSTZ1, CUTA, WWP1, TMEM175, ANK2, RRAGD, ZDHHC17, TBC1D9, RPL26, GTF2E1, CHERP, BLZF1, DOC2GP, CYSLTR1, FYN, CORO2A, RPS13, FXYD5,
NFU1, FOSB, DDX60, AMDHD1, CRBN, TDRD3, HECTD4, MXD1, CLIP4, CCDC198, IFT27, SUPT20H, NKIRAS2, LILRA4, MERTK, STRADB, GCC1, BTRC, RDX, H3-3B, SH3BP1, MZT2B, ANKRD33B, LOC284648, LECT2,
ARHGAP1, RAB11A, RNF141, GLS, CREM, RNF133, VEZT, ACTN4, TMEM38B, CCDC82, OTUD1, LPAR2, HCN3, RPSA, RAB18, IL4R, WFDC3, PRPF40B, SNX22, DUSP2, ZBTB3, KLF7, PLXNA1, NT5DC2, SDHAF2,
SOCS3, POR, FAM66B, TEC, B3GALNT2, PDCD1LG2, ARHGAP19, KATNA1, STAG2, EIF3A, MYO16, MIR4777, SLC25A40, THAP11, FBXL13, KAT6B, CD74, MBD1, NKAP, CHI3L2, ELOA, IFT54, TCIRG1, ATF6, HNRNPA1L2,
DDX21, FLJ13224, MFN2, HIVEP1, LYRM7, MED22, RRP36, RNFT2, PSMB7, DOK3, KHNYN, GALK1, DERL3, SLC67A1, ZFP14, RBM43, CD55, CSNK1E, MIR4734, URB2, PMFBP1, UBB, SIRT3, CENPC, SIPA1L3,
SLC35E3, KTI12, LDHA, RPL11, ANKRD53, PSMB2, EXOC3L1, REEP4, BRF2, ARL13B, ATP11A, CTBP1-DT, IFI44L, CYB5A, RPP38, ZCCHC18, UBE3C, ABCB10, GEMIN7, PRDM4, TAF9, H2AC13, FKBP3, PPME1, ST3GAL1,
MIR181A2HG, DGCR2, RANBP9, LEMD2, C9orf72, FAM216A, RNF150, FLJ42351, PYCR3, IL5RA, GRK3, PRPSAP1, ANKIB1, STAT6, PRCD, SNX16, USP34, CEP97, DPYSL5, PLAU, CARD8, TLR7, ABITRAM, DLEU2, SLAMF7,
RRP15, FAM78B, SETD1B, SMIM11, IL40, SMAD6, EIF1AX, TANK, GEMIN8, COMMD8, PTP4A2, PGD, POLD4, HDAC3, SMCO4, SNORA71C, FERMT2, PISD, MRPL57, GOLM1, NME4, TTC41P, TNFRSF10A, FAM110B, HADHA,
ZC3H11A, GK, STRN3, SF3B3, GALNT5, CEP162, PDCD6, TUBB4B, CAPN15, NVL, UBXN1, PLEKHA2, SRP14, SAV1, SLC61A1, SPICE1, FARP1, ALS2, PEX13, FEM1A, ELP3, MRGBP, PTPN6, DENND10P1, VPS25,
GIGYF2, OSBPL11, EXOSC7, IFITM1, UPF1, HSD17B12, HYAL3, MIR1539, MIR760, RBIS, CCDC25, TIMM50, ESD, MTF1, PSENEN, EPOP, TOM1, LOC100287042, EBPL, THAP5, LOC100507564, CIRSR, SCARNA12, MIR3687-1, MYRF,
PTPRJ, TTYH3, FRG1, FBXO43, HCFC1, SIN3B, SMIM21, PPP4R2, MCAM, LCN12, CPEB3, FASTKD5, FAM174B, FCF1, GLDC, SGO2, HTRA2, SAFB, EHBP1L1, SNORA26, AP3D1, MEGF11, RND2, TSPAN3, CATSPERG,
MEAF6, GXYLT1, ERLIN2, SDHAF3, DNAJC25-GNG10, MAP3K9, MIR3618, LRP1B, IDUA, TIGAR, ALYREF, CCDC92, TEX14, SYT11, TCTN1, POLL, CYP2R1, FAM149B1, CDC25B, CMTM7, BTN3A3, INIP, PABPC1, MOCS3, MROH8,
BRWD3, CFAP410, SDF2L1, CHRAC1, FAM120B, BRMS1L, MAP2K5, LONP2, NXT1, CHPF2, TXNIP, COA3, UBTD1, CCDC157, LOC100133315, TRIM22, SUCNR1, AGBL5, AGK, MAP2K1, LOC644961, RPS8, ENDOG, SEC23IP, RAB39B,
IL12B, ACOT13, SNAPC2, WWTR1-AS1, MTFMT, TMEM68, DDA1, DCAF5, MIRLET7D, SPRY4, FAR1, EPB41L2, ABTB1, MED11, MAPK9, PARP3, H3C11, RBM19, PTK6, TBCEL, MECP2, MIR4426, RAB5C, RAD23A, FAM161A,
SF3B5, NFYC, ASCL4, LAT2, DNASE1L3, HARS2, HTT, ETV6, PIP4K2B, BTBD1, ARHGAP45, MAP3K3, WDR91, GLIPR1L1, BIRC6, CCDC6, SNORD99, FMO4, CALCOCO2, ABHD2, QNG1, TMEM201, THSD1P1, ECE2, MAPK8IP3,
USP49, MSH6, LOC644656, ZBED6, C18orf32, ELF4, SKP1, COA5, MIR3136, COA1, RPPH1, ESRP2, COTL1, TMEM33, AGTPBP1, ACOT9, HDAC4, FKBP14, FAM218A, HINT3, CFAP97, DYNC1I2, RNASEH2B, PRR19, RPL35,
CISH, TMEM38A, GPATCH1, C9orf78, OGT, MSMO1, ASXL1, GPR107, NME6, ZC3H12A, MIR3610, PNISR, UBE3B, NAA25, OR4C3, RUSC1-AS1, NFXL1, MTBP, HOOK3, EIF3M, CRYZL1, PSMA3-AS1, CCNL2, TP53I13, PPP1R16B,
ANAPC4, RBM7, MAGEF1, ALKBH1, FXYD7, MTM1, MVK, TACSTD2, NIPSNAP1, CD200R1, NFE2L3, ETV2, SNORD59A, DMXL2, TSLIG2, MBOAT7, PLXNC1, OSGIN2, LY75-CD302, TYW3, DCTN1, GYS1, CDK4, IKZF3, HLA-DPB2,
RAD51AP1, CCDC83, CDC42SE1, RADX, DCLK1, RBPJ, LOC100128398, ATR, SDC1, ERCC6, ANGEL1, HSPH1, SMIM26, RAVER1, CDIP1, PHTF1, LPXN, ACOT8, ABCB9, SUPT6H, HNRNPF, MPDU1, UBE2E2, MAK, RBM26,
LOC100630923, VAPB, SEC61A1, SMS, MRPL47, BLID, POLR3GL, MIR4439, TACO1, ZFAND1, SNORD59B, PA2G4P4, TBC1D10B, RINT1, SFN, DNAH6, GLRX, AGL, LRIF1, KCNG3, ARPC1A, MIR1251, SF3A3, PRPF31, MTPAP,
SCRIB, NMNAT1, PDE5A, TRPV2, MYCL, GATAD1, SLC25A22, ARFGEF1, RMC1, SHROOM1, TMEM86A, SNORA10, TPRN, SLC35G1, ERO1A, H4C11, RBCK1, ARFGAP3, RHBDF2, VWC2L, GINS1, UNC50, SYN1, CCDC90B, FCER1G,
WDFY4, SPIN2B, UBE2Q2, FOXK1, IQCH, PRDX1, RING1, RSRP1, SLC25A25, DLEU1, YTHDF3, ALKBH3, UNC45A, GOT1, FLNB, SCARNA13, IFFO1, EFCAB13, CDKN2A-AS1, DOK1, PCM1, SNRNP25, SERP1, NUP93, GOLGA4,
SMIM14, SLC10A2, BRWD1, C19orf12, PCCA, BCL3, DNAJB11, KICS2, AK3, NUP160, ANKRD37, FAM32A, PAXBP1-AS1, CBFB, SCMH1, ATMIN, MAP4, CCDC43, SMC1A, SIRT4, PBX2, ITFG2, LRRC27, SLC37A4, BDP1,
MOV10, DET1, REV1, OGFOD3, PEX10, LUZP6, NUBPL, HAUS8, DNTTIP2, PTBP1, MTIF2, MRPL32, NCOA2, SNORD78, WDR24, MIR3656, ARID1A, STK4, PTPMT1, ARF3, NOL11, GPATCH11, EP400, DPM1, NEK10,
MIS18BP1, MAP4K5, MMP16, RPL13AP5, ENC1, DGCR8, FAHD2A, NHEJ1, ANXA5, ODAD3, SLC29A1, ATG14, PTPN4, SPAST, DHRS7B, WARS2, SNF8, HMHB1, MIR4683, TP53I3, MIR663B, SMIM3, CASP12, NECAP2, TBCCD1,
BAG3, CCAR2, IFITM2, ADSS2, DYNLRB1, USP3, DPH1, TEPSIN, TRIM55, GMDS, XRCC4, LRRC59, TMEM186, SRSF10, CXXC4, BAK1, MIR4672, KCTD4, GTF2F2, STX17, CAMKK1, PPP1R21, FZD7, IPO7, MIR3191,
DHRS4, CDC20, TRAPPC13, FOXS1, RBL2, WWP2, PRMT3, SEC24B, ASL, AQP11, PPP1R9A, BCAS3, SLC35A1, LMF2, SOST, PRPF38B, MIR3178, PLOD3, NDUFA8, NFKBIB, LOC100507217, FBXO9, IQCF4P, PRTFDC1, MAPK1,
COL26A1, SAP30L, QTRT1, TRIO, TM9SF2, ADGRL2, NABP1, TASOR2, SOS2, PEBP1, POLR1E, VPS53, GIMAP4, GBA2, PRICKLE3, ANXA2R, SMARCAD1, H2AC18, ABLIM3, WDR36, NOP56, MIR130A, KLHL18, FGGY, MIR3142,
CRADD, MIR4741, SEPTIN11, ARGLU1, THOC6, NHLRC4, TIGD5, TMEM59, ELMO2, RHNO1, PLXNA3, AVL9, SESN3, RECQL4, AAMP, KIZ, MB, PML, RPL21, LOC100129361, USE1, R3HDM4, WNT11, TUBA8, IMPA1,
MIR16-2, MIR4515, CBX8, TMEM106B, DIAPH2, LOC100129046, WTAP, DZANK1, CHD6, MIR3665, GDPD3, CD200, HS6ST1, ACOT2, USP30, IQCC, GTPBP8, CHMP4C, SUDS3, RALA, CEBPZ, CREBBP, DCAF11, TFG, SF3B6,
MCMBP, RCC2, GPNMB, PPP3CC, TNPO3, NFKB1, PHPT1, ACLY, SENP1, MAPKAPK3, CRYL1, SLCO4C1, KTN1-AS1, REL, FOXP4, RPL18, ARHGEF6, SRCAP, TMSB10, COA7, GOLGA7, CALHM2, CENPO, ORMDL1, TRIB1,
AFF4, SERPINE1, MYORG, CALM1, MED31, LZIC, SPAG4, CTTN, IQCK, TAB2, RPUSD1, ATF2, MIR639, CEP83, TMEM11, MIR3146, CCT2, SAC3D1, MRPL54, ERAP2, COX5A, ATIC, PRCP, PALS1, ATOSB,
SLC7A11, TCEANC, LOC100130451, HOOK2, TANGO6, MAGI3, MIR4715, ARHGAP42, C1RL-AS1, IPO4, UBE2B, ITGAL, IRF1, KCTD18, ACBD3, SETD5, ACTR8, LOC100506023, SEL1L, STAT5B, SEC22A, HNRNPM, MIR3153, LOC93622, UXS1,
TLR4, HSP90AA1, ASPHD2, NGDN, PPP1R42, CLIC6, MRPL40, WDR53, SUCLG1, PGAM1, MDC1, ATXN3, ORC5, LRRC8B, PSMB8, HLA-DRB6, LIPH, SNORA27, MMAB, DCTN5, MAB21L3, ELAC1, SDF4, CWC27, KIF5B,
MIR101-2, ARL5C, APOBEC3C, RAD54L, AGAP2, IZUMO4, SLC1A1, MIR3679, BMF, ADAM23, UBE2Q1, SYNJ2BP-COX16, APOBR, BCAS2, SMG9, BCL6B, MMRN1, UQCR10, FAM204A, METTL9, HNRNPC, CHCHD6, TSPYL1, SNORD86, FRS2,
WDSUB1, CXXC5, SEC24D, RAD54B, CTNNA1, CTSO, RUNX1, MTMR10, TTC39B, NOXO1, LINC01599, LRRC8C-DT, ING2, TRIM14, RPL9, MIR138-1, RPL34, ATG10, CD300LG, CD3E, ERLN, DNASE2, NMT1, GGACT, ITPR1,
SLC39A3, MIR4781, XRN2, C1orf159, ZDHHC1, GGPS1, ZBTB20, KDELR1, HSPE1-MOB4, ABRAXAS2, LOC100287944, MIGA2, HSH2D, ROCK1, FIGNL1, SNORA84, NOP53, LOC100128682, ATP6V1H, UBE2C, INCA1, TWF2, SLTM, HFE, CD1C,
ACTBL2, STT3A, HOXA10-HOXA9, GBF1, TNFSF13B, TRIM35, LDLR, PPP5C, CYB5R2, SNORA17B, ZC3H15, SPNS1, RPS15, RHOF, SNORA81, FHOD1, HS6ST3, ZDHHC8, AMZ2, ARL6IP6, RRP12, SPA17, PTRH1, MGAT5, ARPC5,
NCDN, MSRA, ZFHX3, MINDY1, POLR3D, TPCN1, SEC63, HNRNPL, CLDN2, KCNA6, KBTBD4, SLFN12, NDUFB6, UBE2F-SCLY, DHX36, ATP8A1, TMX1, UBE4A, EID3, MIR193B, NR2F1, SPRY2, FUS, UBE2D2, SMARCAL1,
MACO1, ATXN7, MPV17L2, CDCA5, PIK3CD-AS1, IL27, REPS1, LRRC58, DCLRE1C, ALDOA, MIR4519, ATP5MC2, TBCC, ELAC2, RASA2, UBQLN2, BBS9, ACTA2, GIMAP1, HOOK1, AIPL1, LRRIQ3, SFTPA2, RUFY1, LRPPRC,
KDM1B, TSEN15, TFDP1, FEN1, SNRPB, GTSE1, MIR423, LRRC41, SLC35H1, TXLNB, ARHGAP26, AP3S2, MARCHF5, SUFU, CPSF4, XAF1, ATP8B3, LGALS8-AS1, NPLOC4, MAX, IL17RB, XXYLT1, CIDEC, G0S2, NARF,
ABHD5, CYB561D1, TMEM101, PTPA, EXT2, MTHFD1, LOC100288911, ZDHHC3, SMG1, MIR4470, FBXL19-AS1, TEX22, SCLY, POC1B, BRIP1, SNORA1, SNORD12, UCP2, VCAM1, PABPC1L, OTUB2, ANKS1A, MIR4536-1, INO80, SPRED2,
FBXO34, MIB1, NABP2, HJURP, TPM4, MTMR2, OSBP, HOMEZ, MIR4258, LPIN2, SNORA3B, MRTFA, PLEKHF2, CD1D, ACTR1B, SBNO2, EIF2A, AKNA, NDUFAB1, DNASE2B, PTPN9, CCDC152, SELPLG, NDUFAF4, PIKFYVE,
LRCH4, BLM, DHRS1, GPCPD1, IFRD2, CIZ1, WBP11, APRT, IL21R, PEX6, BABAM2, CTNNB1, PDCD7, SDHAF4, PGM3, RABEP1, POGZ, IPPK, ELOF1, HMMR, SEC23A, CRTAP, ATN1, PHF7, SEC11A,
NLK, TAF12, MIR195, PINX1, ERAP1, SFMBT1, FBXO27, RGS16, ANKRD65, ASB7, GNPDA2, MIR1236, LRRC37A3, TIMMDC1, AZIN2, RCC1L, ATP1A1-AS1, RNF213, WARS1, RAB24, LRSAM1, TRIM45, MLEC, HLCS, CSHL1,
ARHGAP22, MX2, APOA5, POLR1F, TMEM70, ANXA6, CARMIL1, POLR3C, NT5M, LSM3, TSC22D2, RIOK3, GIPR, RPS19BP1, PELO, SLC35B1, NDUFA2, LLGL1, CHRNE, RIPK3, DROSHA, INPP5K, ATP5F1D, MIR2110, LNPEP,
PPM1L, BICD1, COQ6, TSPYL4, SLIT3, ARPC5L, STX16, UBR7, FGF9, GALNS, TMEM150A, ATG9A, GLYCTK, INTS4, TPST2, LINC00336, CNTROB, GLOD4, ZC2HC1C, TTC9, MIR18A, NOP2, SNORA21, ZCCHC10, SNORA18,
EIF2B4, OTULIN, CKAP5, TADA2B, TRIP12, CLTA, RNF32, PAXX, BTBD18, TRMT1L, PGM2L1, DNLZ, MIS18A, ATG13, CLCN5, SRD5A1, PARP15, STXBP5, KIF3B, BPESC1, MIR4767, TRNT1, COMMD3, SH2D5, FANCI,
XBP1, ZBTB18, RNF168, RGL3, UNKL, CLDN12, POLR3A, EDEM1, DAPK3, CLASP2, KIAA0930, CBR4, CYSTM1, PITPNA, TMEM216, DENND5A, PGBD4, UTP20, CHDH, PCNX4, LOC100272217, FBXO46, PASK, IER2, L3HYPDH,
MLH1, SRRD, MIR548C, SLC25A5-AS1, DNAJC9-AS1, NBPF10, SRRT, IQGAP1, CSTF2, GPR55, TM7SF2, VPS18, H2BC9, NUP133, LOC100288181, CNOT4, FTHL17, ADNP2, KLLN, MTMR14, TIGD7, ALG10, FBXL14, MAP1S, TOX,
RNF2, BRCA2, TAGAP, UNC5D, MISO1, GTPBP10, MIR3199-2, SLMO2-ATP5E, DDX47, MIR3939, ADSS1, GBP4, PLA2G15, IBTK, TP63, NBR1, RCBTB2, FANCD2, THAP7, HMGB1, PTK2B, PAIP2, TNFRSF10A-DT, UBAC1, ETFA,
CIBAR1, AKIRIN2, SDE2, H3C13, GPR148, DICER1-AS1, AIP, CSTF1, FBXW9, EXOG, EAPP, SNORD58B, C11orf24, NCAPH2, COMMD1, WASHC4, ACAP1, SNX32, DCTN2, GOLGA1, SNUPN, SLC12A5, ULK1, OAS1, USP37,
SNORD139, MED8, REPIN1, PCMTD2, LAMP3, NOC3L, ARPC2, FRAS1, SPCS3, LINC00410, TRUB2, CCDC9, LMNB1, CCNB1IP1, DDX39A, ANAPC7, MIR365A, E2F8, RALGDS, TNFRSF17, H3C1, HNRNPH2, DERL2, ATP6V1G1, GGA3,
TSR1, PGLS, IGSF9B, EPN1, INSRR, FBXO21, RNF5P1, TMEM120A, SMC6, MCM3, HTR1A, MAP3K7, EIF5, EIF4A3, PRLR, TTLL4, POLI, POLR3G, SRRM3, TMEM245, PIK3R5, LINC00652, CCL20, CSNK1G3, ELP2,
SNORD25, MRPL46, TFCP2, GOLIM4, CIT, TBXA2R, SNORA7A, AICDA, COX4I1, XTBD1, ZBTB32, SNORA62, GLIS2, EEF1AKMT2, CCDC71L, DCAF15, COG3, PEAK1, ISCA1, LNX2, LHFPL1, WDR19, R3HCC1L, SKIC3, BYSL,
PARM1, RPL7, MIR4651, BANF1, KRR1, DARS2, SYS1, RHOJ, TEN1-CDK3, MTMR12, DEPDC5, ST6GAL1, ART3, SNX4, L3MBTL3, LZTS2, NIM1K, PRKAR2A, ZCCHC2, SLC75A1, WSB1, TMEM14B, MIR9-2, FBXO45, RNF207,
POM121L2, SNTB2, COL12A1, MST1R, PILRA, POLR2G, LPAR1, NKIRAS1, GNPTG, LGALSL, ALKBH5, ARHGEF25, CHCHD4, NR6A1, RPL17-C18orf32, TMEM187, CDV3, PSMC6, CLNS1A, RAD18, CDKN2B-AS1, TMEM161A, GUF1, PCDHGA10, NAPSA,
MCCC2, YY1AP1, CTR9, C8orf44, CCR9, CCL27, PCDH18, SMG8, HEATR3, ANAPC5, SYTL3, KAT2B, PDCD2, LATS1, CCR8, SH3RF1, RNF145, RHOT2, DNMBP, RABAC1, NDC1, OGFR, LDHC, NIFK, SNORA78,
SRSF9, KYAT1, HMGXB3, BRD9, COPS7A, GPATCH2, DRC3, CGAS, LINC00426, TSPAN14, DNM2, XRCC1, CCR6, LOC284837, SPRED1, SLC38A7, RHEX, WDR12, CHMP4A, ZC3H4, TBR1, TMEM72-AS1, DPAGT1, PARD6A, ERVK13-1,
PAX2, JUNB, STK33, ZBED2, ZC3HC1, LINC01547, SLC2A11, ZEB1, SOCS7, KLHL42, RPLP1, POLK, CCNB1, KIF1C, POFUT3, POLR1D, SLC9D1, BRCC3, TRAF7, PRUNE1, PIF1, PSME1, SUMO3, GORASP1, CCT4,
CAMSAP1, SLC25A15, RBM18, ABHD4, IRF2BP1, HNRNPU, TSC22D1, MKI67, DIDO1, CSRNP1, EEF1D, CCNDBP1, MRI1, SMARCD1, NSUN2, LILRB1, FAIM, SNHG3, PTGR2, PKM, DCTPP1, P4HB, RAD21, NMRAL1, PIN1,
CYB5D2, SNHG15, SNORD18B, RRP7BP, GRHPR, C11orf91, NPHP4, ARL1, TNNT2, LOC91450, ATP6V1C1, ARL3, GANC, PANK4, TMEM114, C12orf60, NGRN, SNX7, TCAIM, PON1, SH2D4B, EGLN2, VPS13A, DENND10, CA2
